Organism: Homo sapiens
Source: Enrichr library lncHUB lncRNA Co-Expression
Set type: genes whose expression correlates most with the named gene across public RNA-seq samples
Resource: https://amp.pharm.mssm.edu/lnchub/

Genes (100):
- EML5 (EMAP like 5)
- CORO1A (coronin 1A)
- C4orf50 (chromosome 4 open reading frame 50)
- HLA-DOB (major histocompatibility complex, class II, DO beta)
- NSMCE3 (NSE3 component of SMC5/6 complex)
- PCBP3 (poly(rC) binding protein 3)
- ERFL (ETS repressor factor like)
- BFSP2 (beaded filament structural protein 2)
- ARC (activity regulated cytoskeleton associated protein)
- GCH1 (GTP cyclohydrolase 1)
- TMOD1 (tropomodulin 1)
- PTPRCAP (protein tyrosine phosphatase receptor type C associated protein)
- JAKMIP1 (janus kinase and microtubule interacting protein 1)
- KCNH5 (potassium voltage-gated channel subfamily H member 5)
- BEGAIN (brain enriched guanylate kinase associated)
- CD19 (CD19 molecule)
- CD79A (CD79a molecule)
- CHGB (chromogranin B)
- IFI27L2 (interferon alpha inducible protein 27 like 2)
- NLRP4 (NLR family pyrin domain containing 4)
- CACNA2D3 (calcium voltage-gated channel auxiliary subunit alpha2delta 3)
- TPBGL (trophoblast glycoprotein like)
- EML6 (EMAP like 6)
- TLX2 (T cell leukemia homeobox 2)
- CELF4 (CUGBP Elav-like family member 4)
- CHRNB4 (cholinergic receptor nicotinic beta 4 subunit)
- AKAIN1 (A-kinase anchor inhibitor 1)
- PHOX2A (paired like homeobox 2A)
- TMEM130 (transmembrane protein 130)
- B3GNT4 (UDP-GlcNAc:betaGal beta-1,3-N-acetylglucosaminyltransferase 4)
- CDK5R2 (cyclin dependent kinase 5 regulatory subunit 2)
- HNRNPUL2-BSCL2 (HNRNPUL2-BSCL2 readthrough (NMD candidate))
- VWA5B2 (von Willebrand factor A domain containing 5B2)
- DNAJC5B (DnaJ heat shock protein family (Hsp40) member C5 beta)
- TMIE (transmembrane inner ear)
- SHISA8 (shisa family member 8)
- FAM163A (family with sequence similarity 163 member A)
- RAB3C (RAB3C, member RAS oncogene family)
- CD72 (CD72 molecule)
- LIN7B (lin-7 cell polarity scaffold B)
- SPMIP7 (sperm microtubule inner protein 7)
- PROKR1 (prokineticin receptor 1)
- NDRG4 (NDRG family member 4)
- SERPINA9 (serpin family A member 9)
- LMO2 (LIM domain only 2)
- POU2AF1 (POU class 2 homeobox associating factor 1)
- CYB561 (cytochrome b561)
- BSCL2 (BSCL2 lipid droplet biogenesis associated, seipin)
- CNR2 (cannabinoid receptor 2)
- FCRL3 (Fc receptor like 3)
- ZC3H12D (zinc finger CCCH-type containing 12D)
- MS4A1 (membrane spanning 4-domains A1)
- FCRL2 (Fc receptor like 2)
- P2RX5 (purinergic receptor P2X 5)
- CCR10 (C-C motif chemokine receptor 10)
- DRD2 (dopamine receptor D2)
- TERF2IP (TERF2 interacting protein)
- TCEAL6 (transcription elongation factor A like 6)
- TBATA (thymus, brain and testes associated)
- SLC6A2 (solute carrier family 6 member 2)
- MAP4K1 (mitogen-activated protein kinase kinase kinase kinase 1)
- HMHB1 (histocompatibility minor HB-1)
- CFAP20 (cilia and flagella associated protein 20)
- SCG2 (secretogranin II)
- PENK (proenkephalin)
- CHRFAM7A (CHRNA7 (exons 5-10) and FAM7A (exons A-E) fusion)
- DBH (dopamine beta-hydroxylase)
- TMEM179 (transmembrane protein 179)
- TLR9 (toll like receptor 9)
- DTX1 (deltex E3 ubiquitin ligase 1)
- IRF8 (interferon regulatory factor 8)
- TMEM114 (transmembrane protein 114)
- RHBDL1 (rhomboid like 1)
- TSTD2 (thiosulfate sulfurtransferase like domain containing 2)
- HAND2 (heart and neural crest derivatives expressed 2)
- SCG5 (secretogranin V)
- MEF2B (myocyte enhancer factor 2B)
- C8orf89 (chromosome 8 open reading frame 89)
- RIMBP2 (RIMS binding protein 2)
- NTRK1 (neurotrophic receptor tyrosine kinase 1)
- ELL3 (elongation factor for RNA polymerase II 3)
- BLK (BLK proto-oncogene, Src family tyrosine kinase)
- CHRNA3 (cholinergic receptor nicotinic alpha 3 subunit)
- INSRR (insulin receptor related receptor)
- IL21R (interleukin 21 receptor)
- PAX5 (paired box 5)
- BORCS8-MEF2B (BORCS8-MEF2B readthrough)
- VPREB3 (V-set pre-B cell surrogate light chain 3)
- TH (tyrosine hydroxylase)
- GNG8 (G protein subunit gamma 8)
- PHOX2B (paired like homeobox 2B)
- GCSAM (germinal center associated signaling and motility)
- DIABLO (diablo IAP-binding mitochondrial protein)
- MRAP2 (melanocortin 2 receptor accessory protein 2)
- KCNG4 (potassium voltage-gated channel modifier subfamily G member 4)
- IZUMO4 (IZUMO family member 4)
- DGKK (diacylglycerol kinase kappa)
- TNFRSF13C (TNF receptor superfamily member 13C)
- CHRNA7 (cholinergic receptor nicotinic alpha 7 subunit)
- CHGA (chromogranin A)

Gene set: LINC02137
